SPECC1 (Homo sapiens): relations recorded in curated interaction databases

SPECC1 interacts with ACTB (IntAct/BioGRID) [PMID 26496610]; ACTR2 (IntAct/BioGRID) [PMID 26496610]; AFDN (BioGRID) [PMID 34079125]; AHCY (IntAct) [PMID 28877994]; ANKFY1 (BioGRID) [PMID 34079125]; ANLN (IntAct/BioGRID) [PMID 26496610, 31586073]; ATG16L1 (BioGRID) [PMID 30196744]; ATP6AP2 (IntAct/BioGRID) [PMID 26496610]; BTF3 (BioGRID) [PMID 33644029]; C11orf52 (BioGRID) [PMID 34079125]; CALCOCO2 (BioGRID) [PMID 30309841, 33545068]; CALD1 (BioGRID) [PMID 35271311]; CALM1 (BioGRID) [PMID 35271311]; CALM2 (BioGRID) [PMID 35271311]; CALM3 (BioGRID) [PMID 35271311]; CAPZA2 (IntAct/BioGRID) [PMID 26496610]; CAPZB (BioGRID) [PMID 35271311]; CAV1 (BioGRID) [PMID 34079125]; CBX7 (IntAct) [PMID 21282530]; CCDC61 (IntAct) [PMID 31789463]; CCDC8 (BioGRID) [PMID 24711643]; CDC42 (BioGRID) [PMID 31871319]; CDH1 (BioGRID) [PMID 25468996]; CDH23 (BioGRID) [PMID 33961781]; CFTR (IntAct) [PMID 36012204].
SPECC1 interacts with CHEK2 (IntAct/BioGRID) [PMID 34591612]; CHMP4B (BioGRID) [PMID 31586073]; CIT (BioGRID) [PMID 31586073]; CTBP1 (IntAct) [PMID 31041561]; CTNNB1 (BioGRID) [PMID 27684187]; CTTN (IntAct/BioGRID) [PMID 28877994, 35271311]; DAXX (BioGRID) [PMID 22170762]; DBN1 (IntAct/BioGRID) [PMID 26496610]; DCTN1 (BioGRID) [PMID 34079125]; DDRGK1 (BioGRID) [PMID 32807901]; DDX39B (BioGRID) [PMID 27684187]; DIRAS3 (BioGRID) [PMID 34079125]; DPPA4 (BioGRID) [PMID 26687479]; ECT2 (BioGRID) [PMID 31586073]; ERH (IntAct/BioGRID) [PMID 20360068]; ESR1 (IntAct/BioGRID) [PMID 31527615, 34591612]; ESR2 (BioGRID) [PMID 29509190]; FLNA (IntAct/BioGRID) [PMID 26496610]; FXR1 (IntAct/BioGRID) [PMID 21653829]; GJA1 (BioGRID) [PMID 34079125]; GRB2 (IntAct) [PMID 12577067]; HECW2 (BioGRID) [PMID 24163370]; HRAS (BioGRID) [PMID 30639242]; IQGAP1 (IntAct/BioGRID) [PMID 26496610]; ITSN1 (IntAct) [PMID 35914814].
SPECC1 interacts with KCNK3 (IntAct) [PMID 36012204]; KIF14 (BioGRID) [PMID 31586073]; KIF20A (BioGRID) [PMID 31586073]; KIF23 (BioGRID) [PMID 31586073]; KRAS (IntAct/BioGRID) [PMID 30194290, 30639242, 34079125]; KRT31 (BioGRID) [PMID 33961781]; KRT37 (BioGRID) [PMID 33961781]; LAMP2 (BioGRID) [PMID 34079125]; LAMP3 (BioGRID) [PMID 34079125]; LAMTOR1 (BioGRID) [PMID 34079125]; LARS1 (BioGRID) [PMID 27684187]; LIMA1 (IntAct/BioGRID) [PMID 26496610]; LYN (BioGRID) [PMID 34079125]; MAPRE1 (IntAct/BioGRID) [PMID 26496610, 34079125, 35271311]; MAPRE3 (BioGRID) [PMID 34079125]; MOB3C (BioGRID) [PMID 37536630]; MYC (BioGRID) [PMID 35013218]; MYH10 (BioGRID) [PMID 35271311]; MYH9 (IntAct/BioGRID) [PMID 26496610]; MYO18A (IntAct/BioGRID) [PMID 26496610]; MYO19 (IntAct/BioGRID) [PMID 26496610]; MYO1C (IntAct/BioGRID) [PMID 26496610]; MYO5C (IntAct/BioGRID) [PMID 26496610]; NANOG (BioGRID) [PMID 26687479]; NAPA (IntAct) [PMID 28877994].
SPECC1 interacts with NAPG (IntAct) [PMID 28877994]; NBR1 (BioGRID) [PMID 33545068]; NFE2L2 (IntAct) [PMID 34591642]; NRAS (IntAct/BioGRID) [PMID 30194290]; NUP62 (BioGRID) [PMID 33961781]; NUPR1 (BioGRID) [PMID 32780723]; NXF1 (BioGRID) [PMID 22658674]; OCLN (BioGRID) [PMID 34079125]; PAN2 (BioGRID) [PMID 23398456]; PCDHA8 (BioGRID) [PMID 33961781]; PCDHB11 (IntAct/BioGRID) [PMID 28514442, 33961781]; PCDHGB1 (IntAct/BioGRID) [PMID 28514442, 33961781]; PCDHGB2 (BioGRID) [PMID 33961781]; PCDHGB5 (BioGRID) [PMID 33961781]; PCGF1 (BioGRID) [PMID 26687479]; PHGDH (IntAct) [PMID 28877994]; PIK3CA (IntAct) [PMID 34591642]; PINK1 (BioGRID) [PMID 31300519]; PLEKHA7 (IntAct) [PMID 28877994]; POU5F1 (BioGRID) [PMID 26687479]; PPIE (BioGRID) [PMID 27684187]; PPP1CB (IntAct/BioGRID) [PMID 26496610]; PPP1CC (BioGRID) [PMID 30344098]; PPP2CA (BioGRID) [PMID 35271311]; PRC1 (BioGRID) [PMID 31586073].
SPECC1 interacts with RAB11A (BioGRID) [PMID 34079125]; RAB11FIP4 (IntAct/BioGRID) [PMID 28514442, 33961781]; RAB35 (BioGRID) [PMID 34079125]; RAB5A (IntAct/BioGRID) [PMID 26496610]; RAB9A (BioGRID) [PMID 34079125]; RAC1 (BioGRID) [PMID 31871319]; RAC2 (BioGRID) [PMID 31871319]; RAC3 (BioGRID) [PMID 31871319]; RBBP5 (BioGRID) [PMID 31076518, 33961781]; RHOA (BioGRID) [PMID 31871319]; RHOB (BioGRID) [PMID 31871319, 34079125]; RHOC (BioGRID) [PMID 31871319]; RHOD (BioGRID) [PMID 31871319]; RHOF (BioGRID) [PMID 31871319]; RHOG (BioGRID) [PMID 31871319]; RHOH (BioGRID) [PMID 31871319]; RHOJ (BioGRID) [PMID 31871319]; RHOQ (BioGRID) [PMID 31871319]; RHOU (BioGRID) [PMID 31871319]; RNF144A (BioGRID) [PMID 29212245]; RNF2 (BioGRID) [PMID 24457600]; RPN1 (IntAct) [PMID 28877994]; RPRD1B (IntAct) [PMID 28877994]; RPSA (IntAct) [PMID 28877994]; RRBP1 (IntAct) [PMID 28877994].
SPECC1 interacts with RSPRY1 (IntAct) [PMID 28877994]; SAFB (IntAct) [PMID 28877994]; SDC4 (IntAct) [PMID 28877994]; SEC13 (IntAct) [PMID 28877994]; SEC23A (IntAct) [PMID 28877994]; SEC23B (IntAct) [PMID 28877994]; SEC24C (IntAct) [PMID 28877994]; SEH1L (IntAct) [PMID 28877994]; SEMA7A (IntAct) [PMID 28877994]; SEPHS1 (IntAct) [PMID 28877994]; SEPTIN2 (IntAct) [PMID 28877994]; SEPTIN7 (IntAct) [PMID 28877994]; SEPTIN9 (BioGRID) [PMID 34079125]; SERPINH1 (IntAct) [PMID 28877994]; SET (IntAct) [PMID 28877994]; SETD1A (IntAct) [PMID 28877994]; SF1 (IntAct) [PMID 28877994]; SFN (IntAct/BioGRID) [PMID 36931259]; SFPQ (IntAct) [PMID 28877994]; SGF29 (IntAct) [PMID 28877994]; SGTA (IntAct) [PMID 28877994]; SH3GL1 (IntAct) [PMID 28877994]; SH3KBP1 (IntAct) [PMID 28877994]; SHKBP1 (IntAct) [PMID 28877994]; SIPA1L3 (IntAct) [PMID 28877994].
SPECC1 interacts with SLBP (IntAct) [PMID 28877994]; SLC16A11 (IntAct) [PMID 28666119]; SLC25A41 (IntAct/BioGRID) [PMID 26186194, 28514442, 33961781]; SLK (BioGRID) [PMID 36736316]; SMN1 (IntAct) [PMID 28877994]; SMN2 (IntAct) [PMID 28877994]; SMTN (IntAct) [PMID 28877994]; SNRNP70 (IntAct) [PMID 28877994]; SNW1 (IntAct) [PMID 28877994]; SNX9 (IntAct) [PMID 28877994]; SORBS1 (IntAct) [PMID 28877994]; SORBS2 (IntAct) [PMID 28877994]; SPINT1 (IntAct) [PMID 28877994]; SPTAN1 (IntAct) [PMID 28877994]; SPTBN1 (IntAct) [PMID 28877994]; SQSTM1 (IntAct) [PMID 28877994]; SRC (IntAct) [PMID 28877994]; SRRM2 (IntAct) [PMID 28877994]; SRRT (IntAct) [PMID 28877994]; SSR1 (IntAct) [PMID 28877994]; STK10 (BioGRID) [PMID 36736316]; STOML2 (IntAct) [PMID 28877994]; STON2 (IntAct) [PMID 28877994]; STX4 (BioGRID) [PMID 34079125]; STX7 (BioGRID) [PMID 34079125].
SPECC1 interacts with SYNPO (IntAct/BioGRID) [PMID 26496610]; TMEM169 (BioGRID) [PMID 33961781]; TMEM74 (BioGRID) [PMID 33961781]; TRAF2 (BioGRID) [PMID 22170762]; TRIM36 (BioGRID) [PMID 34079125]; TRIM67 (BioGRID) [PMID 36215168]; VIRMA (BioGRID) [PMID 29507755]; VMP1 (IntAct/BioGRID) [PMID 30833792]; VPS33A (BioGRID) [PMID 29778605]; WDR5 (IntAct/BioGRID) [PMID 27705803, 33472061]; YWHAB (IntAct/BioGRID) [PMID 36931259]; YWHAE (IntAct/BioGRID) [PMID 36931259]; YWHAG (IntAct/BioGRID) [PMID 36931259]; YWHAH (IntAct/BioGRID) [PMID 36931259]; YWHAQ (IntAct/BioGRID) [PMID 36931259]; YWHAZ (IntAct/BioGRID) [PMID 35271311, 36931259]; ZBTB18 (IntAct) [PMID 35800763]; ZFPL1 (BioGRID) [PMID 34079125].